AGG-523
Homo sapiens, Probes & Drugs

Targets (4):
- ADAMTS5 (ADAM metallopeptidase with thrombospondin type 1 motif 5): inhibitor; biochemical pActivity 7.4
- MMP12 (matrix metallopeptidase 12): biochemical pActivity 5.15
- MMP2 (matrix metallopeptidase 2): biochemical pActivity 5.02
- MMP8 (matrix metallopeptidase 8): biochemical pActivity 5.46
